spondylometaphyseal dysplasia with cone-rod dystrophy
Saccharomyces cerevisiae S288C, Alliance of Genome Resources disease annotations

A spondylometaphyseal dysplasia characterized by postnatal growth deficiency, profound short stature, rhizomelia with bowing of the lower extremities, platyspondyly with anterior vertebral protrusions, progressive metaphyseal irregularity and cupping with shortened tubular bones, and early-onset progressive visual impairment associated with a pigmentary maculopathy and electroretinographic evidence of cone-rod dysfunction that has material basis in homozygous or compound heterozygous mutation in the PCYT1A gene on chromosome 3q29.

Identifier: DOID:0112300
Synonyms: SMD-CRD; SMDCRD; spondylometaphyseal dysplasia-cone-rod dystrophy syndrome
Parent terms: is a autosomal recessive disease; is a spondylometaphyseal dysplasia; is a retinitis pigmentosa
Evidence codes: IEA electronic annotation

Associated genes (1):
- PCT1 (choline-phosphate cytidylyltransferase): implicated via orthology, IEA based on PCYT1A (Hsa)
